# SPECC1L-related hypertelorism syndrome

Organism: Homo sapiens
Source: Orphanet rare diseases and associated genes

A rare autosomal dominant malformation syndrome characterized by hypertelorism, omphalocoele, cleft lip, ear pits, uterine malformation (bicornuate uterus), and more variably by diaphragmatic hernia and congenital heart defects.

Associated genes (1):
- SPECC1L (sperm antigen with calponin homology and coiled-coil domains 1 like): disease-causing germline mutation(s), PMID:26111080

Identifier: ORPHA:1519
Parent terms: is a Frontonasal dysplasia; is a Multiple congenital anomalies/dysmorphic syndrome without intellectual disability; is a Genetic multiple congenital anomalies/dysmorphic syndrome without intellectual disability
